MEF2C (Homo sapiens): relations recorded in MSigDB transcription factor motif sets

MEF2C has its expression controlled by ALX1; AR; ATP12A; CEBPG; CUX1; DDIT3; EGR1; EGR4; ESRRA; ETS1; ETS2; FOXA1; FOXD3; FOXF2; FOXI1; FOXJ1; FOXJ2; FOXM1; FOXO4; GATA1; GATA6; GFI1; HAND1; HIF1A; HOXA4.
MEF2C has its expression controlled by HSF1; HSF2; IRF1; JUN; LEF1; MEF2A; NF1; NKX2-1; NR1H3; NR3C1; NR6A1; ONECUT1; PAX4; PBX1; PDX1; POU2F1; POU3F2; PRRX2; REPIN1; RORA; SF1; SMAD4 [PMID 15363409]; SP1; SREBF1; STAT1.
MEF2C has its expression controlled by STAT2; STAT4; STAT6; TAL1; TCF3; TRAF4; VSX1.